ZIC4 (Zic family zinc finger 4)
Homo sapiens, ChEA3 tissue library, ovary

Content: genes co-expressed with the factor in samples of this tissue

Co-expressed genes (300):
FLRT1, NTN3, MATN4, LRRTM1, TSC2, INTS1, PCDH8, NOTCH3, FOXP4, CLIP3, LRRC4B, RPTOR, VASN, ALK, PCDHA2, ARMC5, LRPAP1, POU6F2, FOXD4, GPRC5B, ZIC1, C1QL4, RP11-512F24.1, RP11-697E2.12, NRXN2,
ROR2, ZSCAN25, DNAAF5, RTN4R, XAB2, TMEM132E, SSPOP, B4GALNT4, ARX, WDR6, LLGL1, RP13-395E19.2, ALX4, TCEA2, PDZD4, TTYH3, CD248, PCDHB18P, ZNF703, CMTM5, KCNH2, RP11-496I2.7, MEX3A, FOXO3B, CCDC71,
TPBGL, GRK1, KCNJ12, VWF, GLIS2, MAFIP, FOXD4L1, CNTFR, GAS1, TNRC18, VWFP1, ZBTB45P1, MGRN1, ZBTB12, KCNC1, RBMXL3, ARHGEF17, SPSB3, MXRA5Y, RAX2, CASKIN1, WDR24, SLIT1, SLC7A8, PCDHB6,
ZNF618, RP11-1212A22.1, CENPVL3, TRIL, GPR20, EFEMP2, MED12, ZNF786, GLI2, ST8SIA2, SEMA3G, HS6ST1P1, CRIPAK, SNX21, GTPBP6, AC079112.1, IRF2BPL, RHBDL1, CCDC78, PDK2, ADAMTS10, CPXM1, GARS1P1, C1QTNF4, CDKN1C,
PTPN23, TBL2, PKD1P1, KCNT1, MAG, ELOA3P, SCARF2, RPL5P7, PNMA8B, TSPAN32, TMEM108, TECPR2, SLC2A10, SLC13A4, ACACB, MAPK8IP3, H4C14, TSSK2, ZNF425, TCF7L1, PCDHA1, AC012358.4, CTNNA2, DVL3, RP11-49P4.7,
KCND3, RP11-460E7.8, RP11-736N17.11, LCN10, SNHG33, CHRNG, RP11-262H14.5, GRIK4, EPHB3, ASPNAT, WDR86, RP11-335E8.1, SCN5A, DIPK1B, PRRT4, CSPG4P10, SLC60A1, RPL36P18, E4F1, KCNG3, SV2B, NAA60, ZNF648, PTPRS, ADRA2C,
BCAN, POLR2A, MAMDC4, NHLRC4, CHRNA1, TRIM46, PCDHA12, PCDHA7, CNNM3, PDPK2P, LCN8, CSPG4P11, MIB2, USH1G, NTHL1, MYADML2, ATP2B3, PKD1P6, TRAPPC5, TEKT4P2, BRI3P1, FNTB, SIX6, LDB1, KCP,
CACNA2D2, PYY, FAM43A, PRKAR1B, LHX1, GPR135, ALKBH4, LRP3, ADGRA2, DTX1, TMCC2, PAX2, CHTF18, SV2C, RP11-496I2.4, ADRA1D, CTD-2192J16.24, AC009517.2, RP11-183E9.2, GRIK5, FGFR1, GOLGA2P8, FAM171A2, RFX1, RP11-578F21.2,
AL034550.1, COL6A2, PTCH1, OCA2, FAM181A, WNT9A, TGFB3, GRM4, BRD4, HCFC1, NOTCH1, DOC2B, KCNF1, CREBBP, AC112497.1, CPNE6, GPR162, RP11-670N15.2, LRP4, TELO2, KRABD3, FBXL14, ZNF687, NELL1, CASKIN2,
IGSF9B, AC007389.1, RCOR2, DIO3, SYS1, WFS1, PCGF2, GDF5, EHMT1, H4C16, AP000593.5, H2AC18, HOXD11, ANAPC5, FBN3, ABHD16B, CGB1, NPHP4, KDM4B, ZNF316, CACNA1B, VAX2, AP000344.4, VANGL2, DDX12P,
DSPP, CROCC, H3C13, CRB2, RIPPLY1, TLE5, ATN1, AC009336.19, TP53TG5, FZD2, ACVR1B, SLC26A1, NEURL4, TCF3, ABCA2, SDK2, H3C12, NGFR, AC005336.5, PFKL, DLX3, LINGO1, IDUA, RP11-293B20.2, BCRP3,
H4C9, GATD3, ISYNA1, CD276, LRIG1, EHMT2, RAB11B, CHERP, SCAP, MEIS1, EPHB6, ZNF628, FXYD6, FZD10, PGAP3, CTDSP1, SLC6A8, TSPAN9, H4C1, ZSWIM4, CCDC74B, ZNF212, ADGRL1, H3C6, MCF2L
